Organism: Homo sapiens
Source: ChEA3 tissue library, cervix
Content: genes co-expressed with the factor in samples of this tissue

Co-expressed genes (300):
GAGE13, MGARP, CIB2, SPMIP2, TP53TG3B, RAB39B, SOX8, RGS4, GATA4, EFNB3, RP11-404K5.1, CA8, CTNNA3, TP53TG3F, SYT3, SLC8A2, KLHDC8A, PIANP, AC133551.1, UCHL1, KCNH2, NF1P8, ENTREP2, NALF2, BEND4,
OTOL1, KAAG1, GRID2, TMEM179, TP53TG3C, USP44, DCDC2, RNASEH1P1, KIF5A, HMGB3P18, LIN28B, CACNA2D2, MAGEA4, CBLN1, RP11-554D14.2, COL11A1, DASS-161H22.6, PPM1E, SOX2, CACNG7, RP11-510P12.1, AC092013.1, CES5AP1, ZSCAN1, HMX1,
TMEM88, SERTAD2, RP11-129H15.1, KIF1A, MLLT10P2, SEMA3D, SIRT4, AC243734.1, RP11-673C5.1, ADGRG6, RPE65, CLUHP4, OR8A1, MKNK2P1, CAMKV, TUBB2B, MMRN1, ISYNA1, RP11-191H23.1, SCG2, SKIDA1, ZNF849P, RP11-364B14.3, KISS1R, CCT7P2,
SPRY1, MRPS36P5, PCSK1N, MED15P8, GS1-600G8.4, PALM3, GABRD, RP5-1033K19.2, RIMS3, CNGA4, PRRT4, CLUHP5, CARD18, CEND1, TBC1D3P1, RP11-47A17.2, SYN1, NF1P10, NKAIN1P1, RP11-178C3.8, TUBB3, RP5-961K14.1, AC104073.1, HABP4, GAGE12C,
GAGE12D, LRRC53, NLRP4, CDRT15P10, RP11-15H7.2, MYOZ2, GAP43, NKX2-5, TMEM183AP1, DEFB134, TP53TG3GP, RP11-536C10.17, PPP1R1A, APBB2, COL26A1, PRR36, XXBAC-BPG32J3.22, NR5A2, CUX2, LRRTM1, TOP2B, ZNF280A, OLIG2, SP9, DUX4L19,
TATDN2P3, MEIOB, TINAG, DRD5P2, ZNF705D, IGHV2OR16-5, HOXD1, RP11-165D20.1, HCRTR2, GLDC, SEMA3E, CRYM, TOX, CH17-13I23.1, SUMO1P1, HTR6, VAX1, CCDC92B, KIF5C, SH2D7, NPPC, RP11-81H14.4, MRPL9P1, LDHBP3, SNCB,
GPC4, ATXN3L, CYP1D1P, TRIM9, CCDC63, TTC3, ACTG1P22, NR2E1, SSX2IP, GPC3, USP46, PAX2, GJA1, RP11-432M8.17, CH507-236L23.2, CH507-338C24.2, SRXN1, HSPA1B, BNC2, VPS37D, RP11-763B22.7, TUBB4A, FBLL1, RP11-261B23.1, ELOCP18,
C2orf69P1, ACTL6B, SLIT2, NARS1, SP3P, MAGEA10, PM20D1, RP11-436H11.1, ZNF705G, MAGEA5P, FGF20, PHF21B, DUX4L9, TRIML1, SLC30A1, RAPGEF2, KCNC1, UQCRFS1P3, NID1, GXYLT1, TGIF2LX, CTD-2319I12.9, REEP2, PHLPP1, TEX15,
PAX3, PANX3, MAGEA3, SAXO6, CDH18, IGLON5, SPAST, NMS, MAB21L2, MAGEA2, KCNH8, NKAIN1, GJA3, ZFHX4, DIRAS1, FAM90A7, MTA3, ENAH, KCNQ2, SOHLH2, GNAT3, GLI1, RNASEH1P2, SERP2, ZNF711,
NF1P7, JAM3, RP11-746M1.2, ZNF123P, ZFP69B, HMOX1, NUDT11, ARMC12, RNF128, ERHP2, GAGE10, NEO1, ZNF705CP, BOLA2P3, ANKRD1, UBC, ZMAT3, DSCR4, PARP1P2, TRIM48, BMI1, LRRTM3, ZNF853, DNAJB1, CFAP77,
HMGN4, PPM1B, DPYSL4, PRKD3, RP11-1275J23.3, RBFOX2, RP11-78F17.3, TMEM170B, PDE4DIPP1, DPP3P2, RP1-186E20.1, RP11-1134I14.4, ATP1A3, RP11-404K5.2, GNAQP1, POLR2B, CRMP1, MAGEB2, MEIS3, SEC31A, SMIM17, DKKL1, SCGB3A2, ERBB4, GP1BB,
FAM8A1, DRD5, PNMA8A, RAB6C, HBQ1, ID4, SCAMP5, OLFM2, RP11-974F13.1, CNN2, SUMO2P17, HACE1, MGAT3, ITSN1, LY6H, NMBR, ATP6V1G2, SGCG, CLIC4P3, FOXG1, DSCR8, MTMR4, SLC7A3, MXRA7, MAGEC1

Transcription factor: KLF14 (KLF transcription factor 14)
